# oculodentodigital dysplasia

Organism: Homo sapiens
Source: Alliance of Genome Resources disease annotations
Evidence codes: IAGP association of genotype and phenotype; IEA electronic annotation

A syndrome characterized by craniofacial, neurologic, limb and ocular abnormalities.

Associated genes (1):
- GJA1 (gap junction protein alpha 1): implicated, IAGP PMID:16219735; IAGP PMID:12457340; IAGP PMID:15637728; 1 more | implicated via orthology, IEA based on Gja1 (Mmu)

Identifier: DOID:0060291
Synonyms: oculo-dento-digital dysplasia; oculodentodigital syndrome; Oculo-Dento-Osseous Dysplasia; Oculodentoosseous Dysplasia; ODDD; ODD syndrome
Parent terms: is a syndactyly; is a syndrome; is a Congenital Foot Deformities; is a Eye Abnormalities; is a Craniofacial Abnormalities; is a Tooth Abnormalities
